Organism: Homo sapiens
Source: miEAA, GO Annotations indirect mature

microRNAs (74):
- hsa-miR-18a-5p
- hsa-miR-6751-5p
- hsa-miR-4779
- hsa-miR-4451
- hsa-miR-3144-5p
- hsa-miR-6894-5p
- hsa-miR-197-5p
- hsa-miR-4300
- hsa-miR-545-5p
- hsa-miR-4463
- hsa-miR-4781-5p
- hsa-miR-5591-5p
- hsa-miR-657
- hsa-miR-7106-5p
- hsa-miR-196a-5p
- hsa-miR-1229-5p
- hsa-miR-4422
- hsa-miR-203a-3p
- hsa-miR-186-5p
- hsa-miR-6803-5p
- hsa-miR-6766-5p
- hsa-miR-1-3p
- hsa-miR-4494
- hsa-miR-6763-5p
- hsa-miR-6810-5p
- hsa-miR-3665
- hsa-miR-26b-5p
- hsa-miR-423-5p
- hsa-miR-4487
- hsa-miR-6752-5p
- hsa-miR-920
- hsa-miR-142-3p
- hsa-miR-6777-5p
- hsa-miR-92a-1-5p
- hsa-miR-3150a-3p
- hsa-miR-450a-2-3p
- hsa-miR-765
- hsa-miR-6769a-5p
- hsa-miR-3191-3p
- hsa-miR-4515
- hsa-miR-7110-5p
- hsa-miR-6842-5p
- hsa-miR-6835-5p
- hsa-miR-2110
- hsa-miR-7847-3p
- hsa-miR-31-5p
- hsa-miR-4651
- hsa-miR-5186
- hsa-miR-6857-5p
- hsa-miR-6835-3p
- hsa-miR-7154-3p
- hsa-miR-766-5p
- hsa-miR-5586-3p
- hsa-miR-1183
- hsa-miR-6726-5p
- hsa-miR-8052
- hsa-miR-4706
- hsa-miR-6081
- hsa-miR-608
- hsa-miR-4749-5p
- hsa-miR-4652-5p
- hsa-miR-6507-5p
- hsa-miR-9-3p
- hsa-miR-4797-3p
- hsa-miR-3199
- hsa-miR-6800-5p
- hsa-miR-3135b
- hsa-miR-6825-5p
- hsa-miR-759
- hsa-miR-6769b-5p
- hsa-miR-6889-5p
- hsa-miR-3132
- hsa-miR-2277-3p
- hsa-miR-6756-5p

microRNA set: negative regulation of keratinocyte differentiation (GO:0045617)
